Organism: Rattus norvegicus
Source: miEAA, miRBase Seed family mature

microRNAs (2):
rno-miR-328b-3p, rno-miR-328a-3p

microRNA set: UGGCCCU
